Pneumonia, Bacterial
Homo sapiens, Enrichr library DisGeNET

Set type: genes associated with a disease
Resource: https://www.disgenet.org

Genes (39):
CSF3, SFTPB, TLR6, MIR21, F2, MIR155, IL6, CYP2J2, TRIM69, CAT, PECAM1, STAT3, SFTPA1, TLR2, CR1, IL22, LCN2, MYD88, SFTPC, CD68, IL17D, CRP, BPIFB1, ITGB3, IL10,
TICAM1, IL23A, SFTPD, PDPN, CXCL1, GNE, IL17RA, LARP1BP2, CXCL2, BP34, NAMPT, IL17A, RNU6-392P, HMGB1
